Disease: intellectual developmental disorder, autosomal dominant 65
Species: Homo sapiens
Database: GenCC gene-disease validity submissions
Identifier: MONDO:0023657

Genes (1):
- KDM4B (lysine demethylase 4B): strong (autosomal dominant, ClinGen) PMID:27023172 PMID:33232677; strong (autosomal dominant, Labcorp Genetics (formerly Invitae)) PMID:27257017 PMID:28407358; strong (autosomal dominant, PanelApp Australia) PMID:33232677; strong (autosomal dominant, G2P) PMID:33232677
